ABC-type oligopeptide transporter activity (GO:0015421)
Homo sapiens, miEAA, GO Annotations indirect mature

microRNAs (5):
- hsa-miR-31-5p
- hsa-miR-26a-5p
- hsa-miR-24-3p
- hsa-miR-210-3p
- hsa-miR-335-5p
